Organism: Homo sapiens
Source: PathWhiz, Enrichment Map gene sets

Genes (1):
- ACTB (actin beta)

Pathway: Methylhistidine Metabolism
Identifier: PW000692
